Organism: Macaca mulatta
Source: Gene Ontology annotations
Aspect: biological process
Evidence codes: IEA electronic annotation

Genes annotated directly (1):
- SNRNP70 (small nuclear ribonucleoprotein U1 subunit 70): involved in, IEA

GO term: negative regulation of protein refolding
Any process that decreases the rate, frequency, or extent of protein refolding. Protein refolding is the process carried out by a cell that restores the biological activity of an unfolded or misfolded protein, using helper proteins such as chaperones.
Identifier: GO:0061084
Parent terms: is a regulation of protein refolding; is a negative regulation of protein folding
Regulates: negatively regulates protein refolding
